# heart muscle

Organism: Homo sapiens
Source: Harmonizome dataset HPA Tissue Gene Expression Profiles
Set type: tissue
Association: gene-tissue associations by differential expression of gene across tissues
Measurement: gene expression by RNA-seq

The principal muscle tissue of the vertebrate heart made up of striated fibers that appear to be separated from each other under the electron microscope but that function in long-term rhythmic contraction as if in protoplasmic continuity. (BRENDA Tissue and Enzyme Source Ontology, BTO_0000199)

High expression (1478):
ATP5F1C, MPC1, PAM, MLYCD, NOAZFP, TNNI3K, ARMH3, CAMK2D, UBL5, CMC4, NPPA, NEK7, NDUFA11, SMYD2, FITM2, SMIM30, CDIN1, MYL4, KLHL24, NDUFA8, SCN5A, CCDC141, ATPAF1, MYBPC3, MDH1,
TNNT2, TNNI3, CHRNE, NDUFS5, PRKAG2, PXDNL, NHLRC2, DMAC2, MYZAP, TMEM126A, MED9, MYL12A, ANKRD1, TIMM21, EIF1B, MYH6, PRKAR1A, DGLUCY, OXCT1, MYL7, GATB, UQCRH, MYBPHL, TMEM127, KLHL7,
FGF18, UQCC2, ZNF622, MTUS2, SLC25A11, FGF12, ATP5PO, COX4I1, RDH14, MSRB2, BSG, IDH3A, RABGAP1L, PDE1C, MYOZ2, ADCY5, TENM2, CRIP2, DYNC1LI1, SBK3, MCRS1, CORIN, LIN9, SBDS, DKK3,
TANGO2, SIRT5, MRPL46, SLC41A1, IMMT, RYR2, EIF5B, POPDC2, MFN2, LAPTM4B, ABHD18, NDUFB2, CCSER2, TRAK2, SLC8A1, ATP5PD, NDUFA13, TIMM22, TIMM23B, FPGT-TNNI3K, DAND5, MAPDA, MRPL22, MAPKAPK3, MRPL28,
ATAD1, FIS1, PSMD8, DCUN1D2, TIMMDC1, PDLIM5, ACTC1, TECRL, NDUFAF3, EXOG, KCNA5, MIMS1, OXCT2, COX6C, ATP5MC3, LSM1, SDHA, CRADD, YAF2, DELE1, CPT1B, ATP5MG, UQCRB, MICOS13, NDUFAF4,
MRPS23, NDUFA10, ATP5MF, CMC2, MIPEP, DNAJA2, RBPMS2, COMMD1, RCAN2, COQ3, LRTM3, CTNNA3, NDUFB4, MGST3, ADPRHL1, UQCRC2, PDHB, RAB21, TBC1D7, ITGB1BP2, CASQ2, MTIF3, POMGNT1, FABP3, ATP5F1A,
PRKACA, ATP5F1B, TIMM17B, COPS5, NDUFA6, MYLK3, COX14, BOLA3, USP28, ANAPC16, MEF2A, EXOC6B, PRDX2, APOO, ATP5MK, ATP5PF, SLIRP, CABLES2, TOM1L2, GCK, SLC4A3, THAP4, TRIM55, HRC, FHOD3,
ATP5IF1, METTL5, CDH19, MYOM2, DLAT, DLD, LSMEM2, PRKAG1, NUBPL, UQCR10, ZFP57, NDUFA12, NDUFC1, LRRC49, MRPL47, NES, ATP5MJ, GNG5, TIMM50, TRAK1, RNF115, IDH3B, TMEM182, IDH3G, TIMM23,
COX6B1, IAH1, HDHD5, PMPCA, ACO2, TKTL1, HADHB, SORBS2, DMPK, SELENOK, GABARAPL2, ANAPC11, ECSIT, PPM1K, MTFR1L, SNRPC, NDUFAB1, GJA3, OST4, PPP1R12B, HCCS, OGDH, FRMD3, MRPS7, ALS2,
CDK18, ASAH1, STAU2, HAX1, TBX20, PDE3A, PLN, NDUFB6, NDUFS4, FILIP1, HACD1, HIGD2A, TMLHE, COL21A1, RBM20, NDUFB5, DNAJA4, MRPS9, FRY, NKAPL, ERCC1, RGS3, AGK, LINC01545, CRIP3,
CAMTA1, PDE4DIP, CISD1, SYNPO2L, ZBTB47, INPP5A, HHATL, SLC25A30, SPHKAP, CSRP3, ST8SIA2, PHPT1, PDHX, ISCU, GHITM, P2RX3, CLGN, C19orf53, TSPAN9, GOT1, MRPS28, NDUFV1, LDHB, MRS2, PTDSS1,
FH, TOMM40L, UQCRC1, PRKAA2, MRPS30, TAC4, CRYAB, MGAT5, PPP2R1A, RHOQ, NDUFB1, HSPB3, NMRK2, MAP3K7CL, BZW2, EIF3K, NKIRAS2, CYCS, EXTL3, MLIP, LMOD2, COLQ, HSPB7, AKAP6, ACOT9,
MFGE8, PKP2, SH3RF2, RRAD, ATP5PB, XIRP1, KRABD3, FXR2, RTL8C, GSG1L, DIRAS1, TPM1, PPP5C, KCTD9, S100A1, MRPL58, DAPK3, TIMM17A, UBE2H, PLA2G5, SGCG, MRPL1, MPP3, SNAPC5, DOK7,
PALM2AKAP2, GPI, RILPL1, HSPB2, PHF7, NTAQ1, CKMT2, DUSP3, PRADC1, ASB1, SLC16A7, CS, PDHA1, KIAA0232, XPR1, TSPAN18, CAPZA2, PPFIA4, DLST, ATP5MC1, CDH2, ANKMY2, ELOC, MRPL16, GPR22,
MRPL21, YPEL2, LARGE1, TPCN1, MTCP1, NEXN, HCN4, FHL2, FBXO40, GPD1L, NDUFS1, AOPEP, MRPL15, NIBAN1, COA1, NOMO2, C14orf180, NUDT7, ALPK2, SNAPIN, VPS37A, NAXE, NNT, COX10, C3orf18,
PTCD2, MUL1, COX7C, SYNDIG1, TTC1, LRPAP1, MAP4, COPS7A, SGSM1, SMPX, NALF2, STYXL2, KRABD2, TMEM71, MYL2, MRPS18B, CHRM2, TUBA3E, ZNF559-ZNF177, TIMM8B, B3GLCT, CYC1, UQCC1, INPP4B, DMWD,
SLC25A4, NFYC, LOXL1, UNC45B, SDHB, CHCHD10, ZNF629, CDS2, CYB5R3, MKRN2, ADCY6, NEBL, NDUFS2, MLF1, MYL3, MYOM1, CRYM, PFKP, MTUS1, EPS15L1, ACYP2, BIVM, PLCXD3, CATSPERT, MAPKAPK2,
SRL, AP1S2, CACNA1C, RETREG1, FAM110B, ATP5ME, DDO, TMEM203, SNRPN, MYO18B, IMMP1L, PPP1R3G, RCHY1, IL11RA, NDUFB8, TRPT1, RGS6, PSMB7, MRPL35, NDUFA5, COQ9, PRKN, TRIM63, SIRT3, PPP1R1C,
POLR2J, RAB28, GFM2, TNNC1, SGTA, NDUFV1-DT, ACTN2, AFG3L2, DTNA, PLCL1, CFL2, MRPS10, TMEM242, MYH7B, COX5A, MRAS, CRELD1, MAP3K20, JAK2, TMEM88, SLMAP, SAMTOR, SCHIP1, MAEL, POPDC1,
SELENOW, GOT2, VWC2, HK1, LDB3, OPA3, USP46, CDK16, RTN4IP1, MYOM3, RPS6KA2, VDAC3, NDUFA1, PRSS42P, FASTKD1, PLA2G15, NDUFS8, RAB12, DHRS7C, ADAMTS7, MYH7, NDUFB7, MB, DEMA1, ABLIM3,
PATJ, NTN1, HSPB2-C11orf52, CIART, SLAIN2, ANO5, ZNF208, COX6A2, SLC25A3, ALPK3, UQCRFS1, ATP1A3, PTGES2, MPV17L2, SLC38A7, TRDN, ADAM23, SPATA24, NDUFA3, MAP7D1, UBE2B, SNTA1, GABRA4, MRPL39, KCNJ4,
KLHL31, PGAM2, B3GALNT1, MYPN, FLOT1, GTF2A2, CACNA2D3, ABCB7, ARHGAP1, ZBED1, TUBA3D, PAQR9, FSD2, KCNIP2, LMOD3, QKI, MRPL12, KLHL38, TXLNB, KGD4, GATD3, CFAP61, SMCO1, ASB11, SLC2A4,
RBM24, ZNF106, ATP5MC2, DGCR6, PIGT, NIPSNAP2, SAMD4A, REXO2, SLC9C1, ANKH, TIMM44, TMX4, C1QTNF9, UBA3, TMOD1, BCO2, DESI1, DYNLRB1, PTGES3L, VDAC2, ATP2A2, NR1D1, MLH1, SGCD, FITM1,
POPDC3, ELP5, RMDN1, GRM1, A4GALT, TLL2, PPP2R3B, TUBA8, LPL, KATNAL1, NDUFB9, FRMD5, UQCRQ, ANXA11, SAP18, PLPP7, NDRG4, PTGDS, COX7A1, HCN2, MRPS11, SPAG7, WBP4, GRK4, PMF1-BGLAP,
APOBEC2, KIF13A, ANKRD2, C8orf88, MRPS22, ROMO1, KBTBD12, ELOB, TCAP, NRAP, PCMT1, CMC1, KIFBP, PDK1, TMEM67, RGSL1, NFE2L1, SNAP47, IGSF5, SRPK3, UBL4A, DMD, ADAM11, KANK1, QRFPR,
NUDT16L1, NIPSNAP3B, SERF2, ST3GAL6, EGLN1, COQ6, USP13, TMEM74, CAST, TRIM54, DPYSL4, MRPL20, SLC25A12, PAK6-AS1, GSN, TBX5, CAND2, SGCA, SCN2B, LRRC39, ETFA, CMYA5, XIRP2, ART3, CAVIN4,
PACSIN3, PCARE, SYNPO, FUNDC2, C10orf71, EIF2B3, PPP2R3A, COQ10A, PTP4A3, COXFA4, NDUFB3, LRRC14B, DBNDD2, RPL3L, DSC1, PDK2, KIF1C, UBE2Q2P16, CHCHD3, SH3BGR, GYS1, LMO7, BTBD1, MRPL10, TTN,
NDUFB10, BUD23, MOG, PFKM, DCAF6, TMEM143, MSS51, C19orf47, MYO18A, UGT2B4, PGPEP1L, ST8SIA6, ADSS1, OPA1, ASB14, MDH2, SLC30A3, OBSCN, CUL4A, COMMD3, H2BC21, ZNF385B, SUCLA2, HAMP, ALDOA,
DUSP28, STRN, LYPLAL1, ASB8, LRRC2, KBTBD13, PCBD2, TMEM65, VGLL2, MAFK, FRMPD4, NOMO1, PKIG, ASB16, EPM2A, TMEM126B, RAD23A, SMG5, WNT9A, PROS1, ENO3, ALDOC, OXA1L, RRAS, FYCO1,
SYNPR, FSHR, ATP6V1E1, MOAP1, DCTN6, ABRA, EBF2, S100A13, ARL6IP5, C10orf62, GNB3, KCNH2, RBM18, PPP1R3C, SMYD1, COMMD3-BMI1, ACTA1, CRY2, SLC29A1, BCKDHA, PCOLCE2, C19orf18, DGKG, HSPB8, PTPN20,
CIAO2B, RMND5A, MAF1, TARS2, LRRC20, PKIA, HEG1, GSTO1, AURKAIP1, CCND2, FKBP3, WDTC1, VDAC1, MAPRE2, CKM, TBC1D8, SCN1B, CCDC9B, VEGFB, UBE2D4, HPR, VPS45, CCNQ, DAG1, NDUFA2,
RPRD1B, SEMA5B, SNRNP25, ARHGEF9, WIPI1, UROS, MASP1, PRUNE1, MRPS15, LAMTOR5, DECR1, CEP85, MRM3, TRIM69, CAV3, SLC16A1, LAMB2, MRPS5, IDH2, MXRA7, DCTN1, CCDC91, IRX6, CRLS1, RAB3A,
MMP23B, MPRIP, NDUFB11, PYGB, EEF1A2, DOK6, DNASE1L1, MTERF3, DPF3, OTOGL, RAB4A, DNAAF3, DIPK1C, MTRES1, RNF207, SMARCD3, EEFSEC, KLHL30, MFAP3, POMP, GABRB1, ARL2, UBE3B, DHODH, THBS4,
C22orf39, ADAM21, PPP1R3F, APOOL, PHKG1, RNF14, GTF3A, TP53INP2, GPN3, FBXL17, AFAP1L1, CYP46A1, SLC25A53, COX8A, CMTM5, HSF1, BORCS8, CSDE1, NTMT1, NMNAT2, GNG7, ESRRB, POLD2, LARP7, MLLT11,
ETFDH, WDPCP, CYSLTR2, DNAJA3, SHC4, ANKRD34C, CNBP, ALKBH5, FAM114A2, MICOS10, GAPDH, ACTR8, ARL5A, RRAS2, PTGR2, TCP11L2, RPP25L, PINK1, COPS4, TBC1D25, POTEI, NDUFV2, TATDN3, PERM1, ETFB,
PAIP2, CAMK2B, RAB9B, FUNDC1, NF2, RPS6KL1, DNAJC15, GNPAT, KIFAP3, FGF1, UBE3D, FXR1, MTX2, DNAJC5G, NENF, PROB1, FOXS1, ICA1, HCN1, MRPS2, PCGF5, CACNA2D1, FASTKD2, GPSM1, MRPL40,
RTRAF, TMEM178B, ATPAF2, ANK3, SOX11, KPNA4, TCF24, PPTC7, ATP5F1EP2, KCNE1, SLCO3A1, NUBP1, LSM3, SLN, EID1, SEC14L5, ANK1, TRAP1, TCF15, GRIN2C, MFN1, COX5B, TWF2, PSMB6, C1orf105,
PPARA, NDUFAF2, SMPD1, GTPBP8, FIGN, NDUFA9, DUSP13B, VLDLR, LINGO1, EGLN3, SRP14, LDAF1, ANK2, LSMEM1, DYNC1I1, RAD51AP2, SMIM11, DCLK2, DNLZ, TARS3, COX7A2, NDUFS3, GIN1, DDX1, VIPR2,
HERC3, DDA1, OGFOD3, COPS9, TLCD4-RWDD3, ZNF233, PCCB, DEXI, CUEDC2, PI16, NDUFS7, ALKBH7, ZNF415, UBR3, TYRP1, ZNF418, BAG3, PLA2G4C, PITRM1, MARK1, B3GALT2, MRPL36, ITGA10, CORO6, KLHL3,
NOMO3, MACROD1, C1QTNF1, ELAC2, C4orf36, CCNB1IP1, GDE1, ECH1, TACC2, DPY19L2, PSD3, CUTC, FXYD1, SLCO5A1, TECTA, XPO4, SEMA6C, SIPA1L2, ADRB1, TMEM201, RBX1, PDLIM1, GUCY1A1, MTERF2, UBE2QL1,
AP2M1, PPFIBP1, RBFOX1, RASGRP3, CDC37L1, TAX1BP3, EIF4EBP3, FAM234A, SEC61A2, NT5C1A, NKAIN2, NCDN, ATG9A, CAP2, NPPB, ITGA7, CEP83, KLHL18, SPSB4, ABLIM1, SCOC, MIR1-1HG, AMZ2, MIP, HJV,
ATP6V1D, MEOX1, CYP2J2, TRUB1, ENG, MRPL17, NDUFAF5, CD36, HDAC11, KCNJ8, CSDC2, PFDN1, DRC8, CACNA2D2, STRIP2, PCDHGA3, PRMT1, TTC7B, PTPN11, C1QTNF2, GALNT16, NDUFAF7, PPP1R12C, UBXN2A, PCDH9,
SSPN, CAPRIN2, SHISA4, COPS8, MTMR9, TLCD4, COQ8A, AK1, CLASP2, GADD45GIP1, COX7B, TMEM38B, ROPN1B, WDR37, MOCS2, TXN2, HIPK2, ACADM, HSF2, RCC1L, DNAJC24, KCNJ12, WDR13, SERP2, COG1,
FEZ1, DMAC1, HIGD1A, TMEM185A, RAB6B, PMF1, LAMA2, PGAP4, PTGR3, MYADML2, NFU1, VBP1, ANGPTL7, SORBS1, MMACHC, ASPN, GRIN2A, RAF1, ERVMER34-1, CAV2, COPS6, COX17, SGCB, AIFM1, CDH13,
ISLR2, PCDHGA1, USP2, ICMT, AVEN, ARPIN-AP3S2, PDP1, CD151, PTPN5, RASL11B, DOK5, DUSP26, WDR62, CYB5R1, PATE2, AKAP1, YBX3, CIB2, HMSD, TLE5, GLP1R, AFG1L, KCNJ3, CCDC107, ACTR1A,
GTF2F2, ST8SIA5, AQP7, EMILIN3, ADGRD1, ILRUN, MTRNR2L9, ZNF684, XTBD1, SPTB, CFAP77, WASHC2A, MRPS24, HRH2, PPIL1, FAM180A, INSYN1, SYN1, HAGH, GMPR, NDUFS6, SRF, MCRIP1, DGKI, COL23A1,
PNPLA4, IFT43, MROH8, BCL7B, STOML2, MRPL2, TRUB2, POLR2I, PEBP4, ANKRD39, CALU, FLACC1, POLDIP2, AS3MT, ECT2L, C12orf60, ACOT8, DBT, KLHDC3, ABTB2, CLIC5, PGK1, SDHAF4, ASB2, TUFM,
EYA1, SLC27A6, FLNC, AAMDC, NAP1L4, SNX3, GCNT2, CPNE4, NCAM1, PPP1R13B, RNF10, TACO1, CFAP58, MMP21, GNAS, PIP4P2, TRMT9B, GYG1, ADHFE1, GPC1, LNP1, NPTXR, LIMS2, NUDT8, AAK1,
TCAIM, RCOR2, PRSS45P, FHL1, JPH2, HOMER1, HAND1, ZDHHC14, MAPK4, C1QTNF1-AS1, KLHL41, SCAMP3, ISCA1, ASB12, PCBP4, OSBP2, STK38L, BCKDK, DPT, STAT4, DGCR6L, COX20, PTCD3, GLRX2, AGT,
ASCC1, FBXW11, PGM1, EIF4E3, ELOVL6, C1orf167, CLCN4, CUX1, LIN7B, CCDC28B, COX4I2, KCNJ11, GJA5, RAD51C, VTI1B, AVPR2, CLDN18, KIF1B, HMGN3, SETD3, PKD1L1, GFAP, PARVB, DCBLD2, MRPL53,
PEAK1, IFTAP, TMEM223, LMX1B, LTAP1, CRIPT, ETFRF1, PTGFRN, MAP3K3, MICU2, VWA8, ST3GAL3, NGF, ENAM, MPP2, PTPRM, TOGARAM2, MAPKAP1, PPP1R13L, STOML1, FBLN2, CBX7, UBE2D1, CCDC92, STUB1,
ISOC1, RHAG, SYDE2, RRAGD, MINDY1, MROH7-TTC4, ADI1, NTPCR, MYOZ3, DNAJB4, CREG2, KCNJ2, IRX4, NUAK1, KCNA4, PDLIM3, TMEM14B, SFXN4, CASQ1, RAB7A, DNAJB6, ACSS1, HADH, RAPSN, GNAO1,
EFEMP2, NPR3, NDUFAF1, PARK7, LMAN1L, KLHL34, RNF175, ERC2, HSPB1, MORN4, MAST4, LINC00923, FAM133A, SLC35F1, DNAJB5, UQCC5, PPARGC1A, C1QTNF9B, CLTB, TANC1, OAZ1, TRIM45, FNDC5, IP6K3, ADORA1,
ABCG4, CYGB, AKIP1, ATE1, ANAPC13, ATP5F1D, HSPB6, TCP10L, HDDC2, RTL3, VWDE, PCYT1A, POLR3GL, GRIK2, RIMKLA, PHLDB2, FAM216B, SDR39U1, TP53TG5, HACL2, GATA4, VAT1L, DHX32, GABARAPL1, SKA2,
SMAD7, GZF1, RASL10B, AGL, TSFM, COLGALT2, CINP, PLIN4, ENDOG, UCP1, C5orf46, SCMH1, FAM217B, PPP1R3B, DIPK1B, PPP2R5C, PPP1R14C, ARV1, FN3K, GKAP1, UBAC1, B4GALNT3, HEATR5A, GRK1, EFR3B,
TSPAN32, ACAT1, ACTR1B, PTPA, POTEJ, H2AB2, YBX1, MRPS33, FOXRED1, PDCD5, PPM1J, ETV1, AKT1, NALCN, ABR, TSR3, BRSK1, TG, ADAMTSL5, INKA2, NRTN, CIPC, MGAT4C, THOC7, CIAPIN1,
UGP2, CLTCL1, SLC6A8, CCDC54, CTF1, ROPN1, PRR16, HMOX2, MPI, FGF9, HABP4, SUCLG1, VSNL1, CALM3, FAM204A, HIF3A, CNTF, BDNF, ST3GAL1, MCEE, TPO, ITGAV, WDR31, EMC2, TDRD1,
DUSP19, MIEF2, PIP5K1B, ARHGAP35, C22orf46P, LONP1, SNU13, NT5M, SKP1, PRDX3, ARHGAP24, CD300LG, YIPF4, GCDH, MEGF8, ATP11A, BAG1, FAF1, GOLGA4, AK3, ACTR10, ATP1A2, HIPK3, FAHD2B, LYNX1,
C6, COL9A1, CHMP3, STAM, KCNA7, ASMTL, PXT1, SIRT4, ARF1, ARPC1A, IGSF9B, PPP2CA, MAP1A, OMD, GAB1, AKR1B1, DMAC2L, FBXO32, ARIH2, PLAAT1, TCEAL8, MAST2, LRRFIP2, DMTN, NMNAT1,
PRNP, ANKRD23, CCDC8

Low expression (1615):
SLC7A9 C8orf44-SGK3 C17orf100 NUTM2G CYP2D6 SUMF2 LILRA4 SECISBP2 TRIM66 PIGH ALDH8A1 TREX2 SPDYE2B RSPH1 ACTL10 HSBP1L1 ANKK1 NPTX1 PVRIG PAFAH1B3 BIRC6 AHCTF1 SPDYE2 RIF1 DAGLB
H4C11 LOC399716 SLC3A2 SLC5A6 ABCC2 SPDYE1 DLGAP2 CLEC2L AP1G1 AMH SLC37A4 ERLN LIG1 XYLB CDH1 MACO1 PTPMT1 ANKHD1 BMAL1 TICAM1 ZNF749 ANKRD28 RPL9 ANKMY1 EPHA1
MDM2 BAIAP2L2 GAK ZXDC NPIPB8 KCNJ14 EFCAB10 CYP27B1 GALNT3 MSH5 EPPK1 MARVELD3 UTP18 MAN2A1 PAK1 WDR86 WDR74 TAF4 CHD2 FAT2 TMED6 FAM209B JSRP1 PRSS12 HCN3
DNA2 SYNE4 ABHD3 TNKS2 MAP2K6 SLC35D1 POC1B-GALNT4 PVALB INSL3 TRIM31 CORT ADAT2 MXD3 NOM1 MED26 VSTM1 RAB27B H3-5 CAMK2N2 DHDH PRSS22 GGACT TMEM238 PIAS4 PRSS21
F12 SBNO2 SHMT1 PDCD11 AOC2 ASCL2 TTC22 GPR37 TBC1D2 HDAC10 ANKRD24 KCNJ13 FOXD2 MYH3 ENTR1 HEXD KCNAB3 CLEC18B CCL15-CCL14 EDAR SATB2 WDR43 RPL17 MYBPC2 CHD1L
C1QTNF12 DNAH17 SF1 PFKFB3 CCDC120 CCAR1 AGBL2 YDJC LAMP2 SF3A1 SPATS2 TOR3A CCNL1 IGLON5 BRIP1 AKAP9 HECTD4 RPL6 KHK CELSR3 KLHDC4 CHAF1B GRHL3 HNRNPH1 LMNTD2
RFX3 HAP1 FCSK PABPC3 RPS27A GREM2 SMPDL3A CLN6 KCNK15 DDX55 ATP2C2 MBTD1 MREG PTPN2 FBXL19 CARMIL3 XKRX RTEL1 NELFCD DOCK8-AS1 GSTO2 ARFGEF1 POU2F3 CRYGS METTL1
SSRP1 RRP1 LRRN1 AGA TNFSF9 CCNO TMEM52B THOC2 GRAMD1C EML6 PRDM10 ACP3 SLC26A8 TSGA10 DOLPP1 TMEM63C SAXO4 SLC22A23 CLDN23 EBPL TLE3 ATG2B KMT2C DNAJB7 ARHGEF18
ACBD7 TRAF4 SMKR1 DPM2 RSPH10B2 MEIG1 DRICH1 SEC23B SRSF9 SERP1 AFTPH PPP4R3B ADSS2 CNOT6L CCDC15 ING2 TM7SF3 WDR93 ZBTB21 GALNT6 HELLS UMPS NUP50 SLC38A9 ALOX12B
TWF1 HTT ARL6IP1 WDR11 POLR1C RFWD3 MON2 CRIPAK RETREG2 MZF1 SLC12A3 SEC16A RPS18 FBRS HM13 ERMAP ATP6V1A CCL20 ARFIP2 TKT TTPAL SIPA1L1 STOX1 PTK6 SLC30A7
TESK2 ACTG1 LIN7C C5 CAND1 TBC1D3F CFAP210 TOX3 SLC60A2 KRTCAP3 TAS2R14 PSMG4 GTPBP3 N4BP2L1 ITPR2 HNRNPM CCDC57 MYEOV RFPL2 CALY BRCA2 PRPS2 TMEM97 BIN1 PPAN
FAM234B MEX3A DMXL1 GBA1 H2AX AJAP1 PABPC1L PNPLA1 NAPSA ZNF652 LYPD6B ZUP1 ZNF66 BRD2 LRRC37A2 PSD4 EAF1 METTL25B INO80 PFKFB4 ZNF852 NTSR1 HECW1 RFPL3S RAB8A
PGLS IQCN GNAI3 CLDN4 ASMT USP36 NME9 PRRC2C NIPAL1 LDHAL6A PPP2R1B NOP2 NME2 MEN1 DDX23 FAM91A1 CYP4F2 TLDC2 TIMELESS PUS1 DYNLT2 TCEA1 CNGA4 SETD2 GRTP1
MACC1 H2BC17 NXNL2 CENPC UPF3A LRRC37A PIP5KL1 RNF40 VPS33B ZNF800 PYCARD-AS1 PPAT KRR1 NPIPB7 LRRC58 HELB C15orf62 STAG3 CPSF4 TM4SF19 AP1G2 NELL1 TYW5 ZC3H18 RSRC2
TTC17 USP42 STRA13 DEGS2 TCAF2 MTG1 OTUD4 GMCL1 VHL LETMD1 ADPGK YRDC ETNK1 WAPL TMX1 GNL1 RNF138 STXBP2 C4orf33 CCER2 RMDN3 WASF1 FSD1 OTUB2 NRCAM
WBP2NL ATXN2L TDRD5 HYCC2 TOR2A SRSF6 USP3 ATXN7 MBD6 DGCR8 LRRC56 CLDN14 RCC2 CENPK PPM1G SDC1 VARS1 ZNF837 NRG4 SAXO1 CHAMP1 RETREG3 SCN11A CDK10 NMRK1
TET3 SPIRE2 PMAIP1 HECTD3 GRHL2 FAM209A IFT20 OGFR NUP210 YARS1 MCTP2 EDEM1 PTMA IGFALS NONO RNF149 DCP1B ATP2A1 SLC25A17 PELI2 IRAK2 HOXD1 FBXO5 TOP1MT AXIN1
PABPC1 ANGPTL3 PADI2 TAS1R1 REL SOCS1 RGS7 NXT2 EML4 CENPM HACD3 AVL9 ARAP2 CHD1 RCC1 TMBIM6 SERPINE3 CATSPERG SGK3 CXCL16 USP43 CCL28 TRIM14 ATL3 RBM47
WRN DQX1 NOXRED1 KHSRP CSMD1 PRKCSH ZFP36L1 RRP1B RXFP1 MEGF11 SYT6 DPY19L3 TJP3 DDRGK1 ZNF593 PHF8 UBR5 CHUK HOOK3 PGM2L1 PLG TLR2 TCF20 PLK1 ZNF324B
DHX37 TEX9 POLE2 TMTC4 ELL SEC24A FICD EIF4E2 PPP3R1 ARHGAP8 CHRNA10 TLE1 KCTD19 CARS1 POM121 SRSF11 SRP72 TBC1D3C VDR PIGB ZCCHC8 TMEM62 TMPO DIO3 GMNN
VSIG1 NEK8 MAP3K13 TOP1 CEPT1 SMN1 PRKAB1 CAPG H3-3B LRRC45 SLBP PNN CCDC138 HPSE RPEL1 BLNK ZBTB11 WDR76 PRKCQ TBC1D10A ZFAND2A CAPN13 HMGCR RPL12 ST14
SLC35A3 NICOL1 AGAP9 LINC02901 RETN SLC5A11 CPA6 ZDHHC19 N4BP2 SPMIP3 FLVCR1 AMMECR1 RNF213 ARHGEF38 KNTC1 OLAH SMC1B NLRP6 PDCD4 POU2F2 EDEM3 ALG2 DCAF1 BRWD3 PIGV
IKBKE-AS1 RPL27A POLD1 ENDOV NCOA7 B3GNT4 LYSMD2 ZC3H12D NUDT5 SKP2 ZBED6 RPS17 GCNT7 IRAK1 TDP1 CLASRP GCNT4 NPIPB9 FAAH2 UBR4 LPAR2 PRIM1 ALG5 RPL36A PAN3
AEN POLR2D FAM76B COASY MOB3B REM2 CCDC73 ZBTB33 CYP2W1 ALOX12 RCE1 ALG6 MBOAT7 MAPK13 DCC NPC1 MPLKIP LHX4 RPL41 SLFN12L TMEM208 XPOT AGR3 ATP2B1 LRRC37B
SCNN1A CLSTN3 GMIP AHCYL2 DISP3 TMPPE ANGPTL6 ATAD3B IPMK COX6B2 KLF3 SYT1 RGPD1 SERPINB10 STYXL1 SLFNL1 INAVA PRDM15 SGPL1 GNPNAT1 PGCKA1 PHLDA2 TMEM105 BRD4 CFAP73
OVGP1 CHRNB4 C19orf48P PIH1D1 TRMT10B CCDC125 SLC25A25 QTRT2 RNF111 SLC24A1 C1QTNF3 LRRC61 SFI1 PRAM1 YJU2 ZNF777 RIPK1 RUFY1 ZNF26 ZNF598 ERN1 SRPK1 REEP4 EPS8L2 TMCC3
MFSD12 MED8 TTC39B NPM3 TBC1D3H SLC5A3 CFAP20DC SPAG5 KATNBL1 DNAJC16 TRIAP1 FARP2 CEP95 RFC2 DMXL2 SH2B2 CAPN15 PCDHAC1 RPL3 FAM199X MCM9 PRPF40A PLPP5 PLEK2 PPP1R15B
FANCB ZC3H11A SLC35E2B WDR4 RASA2 AMPD2 STIM2 UGT2B17 ARL5B NUP214 DENND1C SLC26A11 HEXIM1 SAPCD1 KDM5A ZNF440 ARMH1 DPP3 POU2AF3 CMIP UBXN4 SNAPC4 TMCO6 TEPSIN CDKN2A
ISL1 MMS22L LRFN1 NRIP1 ZNF700 TMEM183A BCAP31 POLR1B SPIN4 NUTM2F PALS2 RSPH10B SLC18B1 ADTRP DEF6 UVSSA DTX4 FKBPL CNOT1 C6orf62 RC3H1 MAP3K1 ALDH3B2 P2RX2 C12orf75
SLC10A7 SFT2D2 JUND DAPK1 LMNB1 NBPF11 WWC1 ZNF782 SETDB1 INTS10 RASAL1 CCDC14 WDR90 FBXO45 RIMBP2 RNASET2 RBM14 FAM53A HIC2 STAR CALML4 OBSCN-AS1 LTO1 ZC3HAV1 ZNF581
SPAST FGL1 CLDN3 BCL11B FGF22 HEATR1 TMC5 ADGRB1 SLC39A9 MGAM TBC1D9B KIF18A TKFC STK4 FAM107B NBPF10 DNAH1 SRCAP DENND2D PILRB RAB22A BCL2L10 KLHL42 EEF1A1 SLX1A
SLC26A5 CHST15 PRELID1 GCC1 ZMYND15 FANCG DAXX C1orf174 ERP29 GTF2H4 RPS27 GNL3 CLTA EMID1 IL4I1 DOCK8 HDAC6 TMEM254 PES1 PRR14L IPO4 SS18L1 SUSD3 ADPRM SLIT1
RANBP1 ZNRF2 RIN1 PDS5A KIFC1 EIF4A1 LBR WNT5A ST3GAL5 SFSWAP PSAT1 PRPF39 ATP13A2 SPICE1 ETHE1 NFXL1 M1AP TLK1 ADAM8 BSCL2 NOL9 GATC TRADD SRC NAIP
SLC67A2 KMT2B CXCL14 USP6NL DENND4A MAP3K2 RELB DRC2 RBM12B-AS1 TRMT44 DDX27 TP53 ZNF678 RNPEP ASPDH SORL1 PTGES3 SCUBE1 CNPY2 RNF169 SHFL NUP205 TMEM260 CCL4L1 MYC
HNRNPA3 AGPAT5 GLB1L3 LSM7 RFLNA CEBPZ VCPIP1 TTLL12 PSMD5 PDIK1L CCNF AKAP17A BRME1 CEP164 AUP1 KYAT3 NT5DC3 MUCL3 TENT4B DHX34 ORC1 EP300 HPS4 MYO3B RSBN1L
MFSD2B CEP78 SEPSECS HLCS LSM6 TRIM4 RGS14 TANGO6 RTEL1-TNFRSF6B ATL2 CCDC6 SYT3 PKIB STIMATE ZSCAN29 RPL22L1 KMT2D SACK1E SYMPK GAR1 ILDR1 NUP160 PTBP1 NPIPB6 PLEKHG4
MAZ SFPQ THUMPD1 MASTL SEC14L2 PTP4A1 OR2A7 SHTN1 RHOU ATAD2B MFSD8 TTC32 CDC7 WNT4 TBC1D3 TGIF1 IL17RA LRP5L OS9 H2BC9 TOMM20L PIGM EFHD2 DCHS2 ALDH16A1
RAB19 USP6 FAF2 BAG4 ZNF654 KIFC2 TRA2B FBXO43 SEC61B ACY3 DPAGT1 FZD9 SLC36A1 GLDC DTD2 MTFR2 MROH6 ZNF789 TIGD2 SSTR3 IL18 ZGRF1 ALG13 TMOD4 WDR46
UPF1 PANK2 SH3YL1 OR2A4 FAM111B SLC15A1 GCNT3 FOXQ1 NOP14 APAF1 SYVN1 WFIKKN1 WIPF2 EIF3B GFOD2 TOP3A LASP1 NOP58 HOXA6 SLC34A2 RUFY3 PCLAF DTX3L CLCN5 ZNF830
TAF5 CTBS MADCAM1 RAB41 FKBP11 RPS10 SIRT6 ERO1A FANCD2 DDX46 CCDC117 RFC5 SRSF7 FN3KRP SIGLEC10 PRR19 TMEM86B FHDC1 CCR3 ZNF341 REG4 H4C12 CCL3L1 WWP2 ZNF20
CAAP1 CHD3 SLC25A1 BORA PRPF19 MDM4 ZNF138 BRD1 XPO5 LYST PAXBP1 ARHGDIA TXNDC16 ZNF335 DYNLRB2 CAPN8 RASSF6 WDFY1 VMP1 LMF1 CD72 CENPW VPS54 USP37 FAM133B
BCL2L14 SPOPL ZNF263 GOLGA7 CLNK CYFIP1 TENT4A TBC1D10B THOC3 B3GNT3 TFCP2L1 MATN1 ZSCAN5C ZNF93 SPATA6L CREB3L4 TBL2 DDX56 NUS1 CDC6 SPRN ASCL5 STX5 RPL15 CUL9
OVOL2 DICER1 INVS HERPUD2 FBXO46 ATP13A1 ZNF804A CDCP1 TMEM268 SOAT1 TAFA2 FAAH RNF39 NFYA ACSF3 PIGL BCL10 C10orf95 RAB5C SHOC1 PRPF38B MSL2 ALG1 TRIM25 NAA16
SLC50A1 ARMC5 CC2D1A CCDC126 BCLAF1 RYBP TAF1D EIF6 ZW10 ZMYND8 KLHDC7B CCNC WASHC4 FHAD1 SMC5 APRT SESN2 FGG WDR81 SLC12A9 ZNF765 RGS10 SGK1 B9D2 PTPRF
MAP7 AP1S3 TRIM11 ZNF587B HTR3A RPS6KA1 CTPS1 RASA4 ZNF709 IKBKE SEC63 PRMT6 EP400 HSD17B1 TNFSF15 UBE2J1 SCAP UPK3BL1 PPIA SLC52A2 CNTROB TNRC18 PTBP3 SLC67A1-AS RSPRY1
STK26 CNTD1 NBPF20 AGAP10P RBBP8 NRAS SHANK2 PRR5 CFAP119 TPGS1 ATF5 XRN1 LITAF GXYLT1 CLDND2 FBP1 TBC1D15 SPNS1 GUSB TMEM158 BPTF CFAP95 MOGS ZNF317 LIMK2
MCOLN2 EML5 ELMO3 ZBED10P CCNT2 XDH RER1 EID3 C9orf43 ZNF215 SIAH3 CDK12 ADAR CEBPA GDI2 TRIB3 PWP2 YTHDF1 PGBD2 PPIB APBA2 FAM117B AQR ISG20L2 ABCA7
SLC25A48 PPP4R3A NUAK2 SFXN2 PRPF3 DUSP12 CALML6 MSL3 TMEM68 PLPP6 SACM1L ATF6 ALDH18A1 FDXR ZMYND19 P2RY11 ADGRF3 MED13 FNDC3A ATAD5 SRMS CDH4 SLC44A4 TOPORS L3MBTL3
CFAP44 ZNF726 TRPA1 CD44 MINAR1 PASK MED23 SPEN CEP152 OCLM MS4A3 PIGO NEMP1 IKBKB PLK4 RFX7 ENO1 SMARCD2 AASDH LINGO3 C1RL SCAF4 H2AC20 ACTB CSPP1
SSR1 ZNF264 TMEM161B KRAS GLCCI1 ZNF513 CRIPTO RSPO3 UTP6 CREBZF CLPTM1L NADK GOLGB1 HS6ST1 SEMA4G CORO2A C9orf50 KCNK5 ZNG1F NDEL1 DPYS RPL13A TONSL LSR CASC3
RAB27A SPOUT1 ZFAND2B TOR1B NIPBL LTB4R DNMBP PECR MSH6 MXD1 HCFC1 UPF3B TYSND1 MTF1 TTC31 CYB561A3 RAD9A PARP6 NBEAL1 RBM25 OVOL1 API5 SEC23IP LRRC8B TRA2A
RPS7 ZNF681 RSBN1 CCDC174 ASPHD2 AP1S1 PRR14 FBXO48 PARP10 LONRF1 CA10 TRAPPC2 UFM1 ATG2A TXLNA LCOR USP8 PRPF4 CSNK1D PPP1R10 NCLN DEDD2 ZSWIM6 SYCE1L HMGN1
NOP56 UHRF2 BCL2L15 ABHD17B RAD52 IFIH1 MYD88 HCST NBPF9 TRMT10A PROSER1 IL12B LATS1 SLX4 TMEM253 DDX11 SMIM15 TRAF7 DLEC1 NECAP1 TASOR IMPDH2 ACAP2 STIL RAPGEF6
ATG101 INTS15 ADAM28 SERINC2 ALG10 TAB3 MINK1 ANKRD22 DLEU7 ZNF343 OTUD5 LARGE2 STPG2 ABCC3 SPMAP2L SNRPD1 TRMT61A SPC25 GLB1L2 TSSK4 SRRT NEIL3 ATG12 SLX4IP CSAD
RFPL4A MIDEAS CPSF3 ACIN1 ANP32B MYDGF SYT8 TBCCD1 LPCAT3 NUFIP2 CD160 POLR2H TAS2R20 ZNF557 ZKSCAN1 PTPN18 GPAT4 ATR PFAS SRSF4 TRAPPC14 MNT CALHM1 POU1F1 PDIA3
RPL18A NFKBIZ SLC23A1 DDX54 RPS6KB1 ENTPD7 MORC4 SEC61A1 RET SLC35H1 CD164L2 AMN EXOSC3 BRPF3 SETD1B MIS12 ZSCAN25 TMT1A TBX4 NET1 CRYBG1 GALNT4 SELENOO KRT15 ING5
NHLH1 RAD54L2 GAD1 TNFAIP3 PGD CEMIP2 GPD2 RINL DERL2 CCDC28A WHAMM RAD18 H2AC7 NKAIN4 TMEM61 CDK5RAP3 RGS1 ADAMTS17 DHFR MYCL ZACN ZWINT LEMD3 TESMIN ALG3
RBBP8NL SIRT7 RASA4B TRIM65 GDAP2 DDX21 CCDC71L RBBP5 ACSBG2 CAPZA1 PLEKHG4B SNX14 SLC8B1 SNRNP70 NUSAP1 THOC6 ERLIN1 RAB25 MAF BHMT ATP6V1C2 HMG20B PTRH2 SPINT2 MYL5
CACNA1I ZNF468 LINS1 SCML2 PARP14 SOWAHC TRIM59 KDM5C RAVER1 ABCC10 SEC62 FIRRM MED16 ZNF324 PCDH11Y BMP8B ZNF644 ALOXE3 BICDL2 PTH2R PLA2G10 COL11A1 ODR4 GNAT2 ADGRF1
TRMO ZNF121 OCLN RHOV SLC7A5 H1-4 ARHGEF5 CHIC2 HAUS5 MIA3 ACACA BEND3 NECAP2 FZD5 VPS16 ZGLP1 PTPN23 PSRC1 UPK2 DCAF12 ARHGAP45 SNIP1 CCDC9 ALAS2 FCHSD1
NFAT5 LRIT3 R3HCC1L CTDP1 FBXO28 PCK2 EZH2 ICE2 CCL4 VWA5A ELF3 PSTPIP2 ZWILCH GPHRB EPCAM ATP11C FMN2 IRAK4 SEC14L4 NSMF HMGB1 ADGRV1 NOX5 LRG1 PTEN
VRK3 CEBPD ARF6 TMPRSS2 SRRM5 ORC5 SH3GLB2 ATF2 C6orf52 RDH11 VPS4B ASXL1 TMEM79 CAP1 CHTF18 DEPDC5 MYO6 EDC4 TMEM26 TMEM87A RUMY2 FAM193A PCF11 RPH3A ZNF646
NRDE2 IL6R CASK STX1A NPIPB5 TMEM179B FBXO4 ABL2 FMN1 HSD17B7 ZNF746 ZNF417 ZBED4 GCA VCPKMT LRRC14 F11R PIK3C2G MTX1 DGKQ PRSS36 SIMC1 MSMB NEIL1 ZNF497
CAPS CCL4L2 PIDD1 EEIG1 IRF3 OTULINL PRSS16 VMAC NKTR CABP7 C6orf120 ZNF525 CYB561D2 PWWP2A SON KDM5B CD2AP SHISAL2A PBX4 RIBC2 TAF4B STYK1 CTC1 SREK1 ZNF552
ADAT1 DYNLT4 COTL1 PAH GRK7 E2F5 SLC66A1 TBK1 SLC9A8 SETX VAMP8 RAP1B C21orf58 SCAMP4 RAP1GDS1
